Organism: Aspergillus nidulans FGSC A4
Source: Gene Ontology annotations
Aspect: biological process
Evidence codes: IEA electronic annotation

Genes annotated directly (1):
- aof2 (putative lysine-specific histone demethylase Aof2): involved in, IEA

Further genes annotated to more specific terms (11):
- adaB (chromatin-binding transcription regulator ADA2)
- AN10449
- AN11873
- AN1226
- AN7461
- ANIA_00253 (DNA topoisomerase 1)
- ANIA_02973 (DEAD/DEAH box helicase)
- ANIA_05871 (25S rRNA (adenine645-N1)-methyltransferase)
- ANIA_09116 (nicotinate phosphoribosyltransferase)
- esa1
- hdaA (histone deacetylase HDA1)

GO term: facultative heterochromatin formation
The compaction of chromatin into a conformation that is refractory to transcription but that can be converted to euchromatin and allow transcription in specific contexts. These can be temporal (e.g., developmental states or specific cell-cycle stages), spatial (e.g., nuclear localization changes from the center to the periphery or vice versa due to exogenous factors/signals), or parental/heritable (e.g., monoallelic gene expression). In metazoa, this involves the methylation of histone H3K27, and in certain cases methylation of H3K9. On the other hand, in unicellular eukaryotes, only methylation of H3K9 is involved and H3K27 is not methylated.
Identifier: GO:0140718
Synonyms: facultative heterochromatin assembly; fHC assembly
Parent terms: is a heterochromatin formation
Child terms with annotated genes: rDNA heterochromatin formation (10); siRNA-independent facultative heterochromatin formation (2)
